# retinoblastoma

Organism: Drosophila melanogaster
Source: Alliance of Genome Resources disease annotations
Evidence codes: IEA electronic annotation

A retinal cell cancer and malignant neoplasm of retina and neuroblastoma and neuroendocrine tumors that derives from the tissues of the retina.

Associated genes (7):
- Fas3 (Fasciclin 3): marker via orthology, IEA based on CADM2 (Hsa)
- Bhmt (Betaine-homocysteine S-methyltransferase): implicated via orthology, IEA based on MTR (Hsa)
- Spn85F (Serpin 85F): implicated via orthology, IEA based on SERPINF1 (Hsa)
- agt (O-6-alkylguanine-DNA alkyltransferase): implicated via orthology, IEA based on MGMT (Hsa)
- Rbf2 (Retinoblastoma-family protein 2): implicated via orthology, IEA based on RB1 (Hsa)
- CG43366 (uncharacterized protein): implicated via orthology, IEA based on SERPINF1 (Hsa)
- CG10621 (uncharacterized protein): implicated via orthology, IEA based on MTR (Hsa)

Identifier: DOID:768
Synonyms: eye cancer, retinoblastoma; neuroblastoma of retina; RB; RB1; RB - retinoblastoma; Retinal Glioblastoma
Parent terms: is a astroblastoma; is a retinal cell cancer
Child terms with annotated genes: familial retinoblastoma (1)
